Organism: Homo sapiens
Source: ChEA3 tissue library, all tissues
Content: genes co-expressed with the factor in samples of this tissue

Co-expressed genes (300):
CHMP4BP1, CD34, INKA1, SOCS2, EGFL7, LCN10, RP11-452J6.2, NPR3, OVCH2, RP11-777B9.1, LAT2, CYTL1, MYB, TIE1, LCN6, ECSCR, SMAD1, CDH5, SHE, MACROH2A1, ROBO4, FAM30B, ARHGDIB, PECAM1, ACVRL1,
MSRB3, HHEX, KLK2, CRHBP, CLEC14A, MYCT1, GUCY1A1, CTC-325H20.7, RP13-128O4.3, SERPINB1, BCL6B, DIPK1B, ESAM, P2RX1, ARHGEF15, HEXD, FGD5, SPINK2, SCARF1, ICAM2, PRSS57, RP11-712B9.6, ITGA9, ADGRL4, ZNF862,
ETV6, LPAR6, FLI1, RP11-420K14.2, FAM30C, CD93, RIPK2, GCDH, GCSAML, MPL, SCAF4, HLA-W, CHST13, NRIP1, RP13-279N23.2, STING1, MMRN1, DIPK2B, ARMH1, SPDYE21, GATA2, RP11-329A14.1, HLA-DMA, LYL1, CD74,
RFX5, RPL18AP8, RUNX1, VWF, AC104978.1, PTPRB, PROM1, NKX3-1, SERPINB6, RP11-564A8.8, HHIP, BDH2P1, RP11-1074O12.1, APLN, MMRN2, LRRC75A, SHANK3, CAT, H2BC8, CLDN5, CD200, LAIR1, SRMS, IQGAP2, UTRN,
CD164, FAM43A, PLXND1, LMO2, LRRC70, EMCN, NFE2, ATXN7, INSYN2B, TNRC18P3, HERC3, CALCRL, RP11-420K14.3, HMGN2P40, ANKRD28, CIITA, RHEX, MED7, TSPAN32, ARHGEF6, FLT3, FAM117A, GNA15, WDR53, CBFA2T3,
IRAK3, HOXA9, TGFBRAP1, ZNF433, RASIP1, HSPG2, VAMP5, DYTN, TFEC, RP11-213G2.5, PLSCR1, RPS20P4, ME3, UBA7, SOX7, TEN1, CARD8, SPON2, ORAI3, NPIPB11, HLA-DRB2, DEPTOR, PRKCH, RBFA, INPP5D,
TEK, CERKL, ETS2, ACP3, SLC45A3, ANGPT2, AC073109.2, GJA4, MFNG, CPXM1, GMFG, HOXA10, CUTC, TM4SF18, SEPTIN6, HSH2D, AFF1, ELMO1, WNT9A, MCAM, ARRB1, AFAP1L1, DLL4, AIF1, RSRP1,
COL24A1, TARBP1, ZFP36L2, NRROS, RPL7P33, C3orf80, MRPL50P2, SLC39A3, SSXP10, SMIM24, CH507-9B2.3, TMPRSS2, ICOSLG, SYPL1, AVP, HLA-DRB4, CTC-493P15.2, BTK, SLC2A5, GBE1, SOX18, AC255361.1, RPS6, ESM1, CALHM6,
CDK6, ATPAF2, TRGV9, PPM1F, HLA-DRB1, SYK, HNRNPA1P74, SDCCAG8, CWH43, EDN1, XAF1, C9orf43, TALDO1, RP11-152C15.1, FLT1, MLXIP, PCDH12, ELK3, SPDYE3, ATP8B4, DOCK6, CRYGD, RILPL2, H2AC15, RIMBP3B,
TAL1, RP11-272L13.4, ADGRF5, H2BP6, HOMER2, ENG, SPDYE22P, RPL3, TRANK1, MARK2, SNRPEP7, ST8SIA6, EFEMP1, THSD1, VAMP8, TDRD1, FLT4, SPNS2, SLC40A1, SPDYE16, GNAQP1, RP11-23E10.4, PCDHGA4, PEAR1, CHRNA2,
MTND4P14, MYO18A, CPA3, TRGV3, SIPA1L3, HOXA5, AC055733.1, PRAM1, TSPOAP1, CTD-2562G15.2, ARL6IP4, PEF1, HYAL2, DGLUCY, EAF2, PLVAP, CORO1B, STAG3L3, ARHGAP15, RECK, ANGPT1, ASB9, OR2T32P, DLGAP2, ESYT2,
RAB37, BCR, CD69, RPL7P61, VWA2, STK26, CNOT6L, TRPM8, DNAJC19P5, VPREB1, ZNF544, DCTN4, SLC22A10, GAB1, GIT2, SPNS3, MED12L, TRBVB, GASK1B, B4GALT6, COMT, SDCBPP3, RREB1, CHRM3, OXT

Transcription factor: ERG (ETS transcription factor ERG)
